Organism: Homo sapiens
Source: DisGeNET, all sources
Class: Disease or Syndrome

Score 0.3 or more (3):
- C1QA (complement C1q A chain)
- IFNG (interferon gamma)
- MASP2 (MBL associated serine protease 2)

Score below 0.1, mostly text-mined (7):
ACTN4 C5 C5AR1 CD22 CD72 CRP APOL1

Disease: Immune Complex Diseases
UMLS: C0020951
